# protein K29-linked ubiquitination

Organism: Macaca mulatta
Source: Gene Ontology annotations
Aspect: biological process
Evidence codes: IBA biological aspect of ancestor; IEA electronic annotation

A protein ubiquitination process in which a polymer of ubiquitin, formed by linkages between lysine residues at position 29 of the ubiquitin monomers, is added to a protein. K29-linked ubiquitination targets the substrate protein for degradation.

Genes annotated directly (1):
- RNF186 (ring finger protein 186): involved in, IBA; IEA

Genes annotated directly: involved in, IEA (9):
RNF126, RNF167, UBE2S, UBE2T, TRAF7, TRIM10, UBR5, ITCH, UBE3C

Identifier: GO:0035519
Synonyms: protein K29-linked polyubiquitination
Parent terms: is a protein polyubiquitination
